Set: Tonsil-L2-preB
Species: Homo sapiens
Database: Enrichr library Azimuth 2023
Set type: marker genes of a cell type
Resource: https://azimuth.hubmapconsortium.org/

Genes (9):
AKAP12 ARPP21 DNTT ENTPD8 HHIP-AS1 IGF2 RAG1 RAG2 SPTA1
